Salmonella enterica subsp. enterica serovar Schwarzengrund str. CVM19633: curated Gene Ontology annotations
Source: UniProt-GOA
Evidence codes: ISS sequence or structural similarity

glycerol kinase activity (molecular function, GO:0004370)
- glpK (Glycerol kinase): enables, ISS

magnesium ion binding (molecular function, GO:0000287)
- cof (HMP-PP phosphatase): enables, ISS

phosphatase activity (molecular function, GO:0016791)
- cof: enables, ISS

protein homodimerization activity (molecular function, GO:0042803)
- hemF (Oxygen-dependent coproporphyrinogen-III oxidase): enables, ISS

ribonucleoside triphosphate phosphatase activity (molecular function, GO:0017111)
- yjjX (Inosine/xanthosine triphosphatase): enables, ISS

ubiquitin-protein transferase activity (molecular function, GO:0004842)
- sopA (E3 ubiquitin-protein ligase SopA): enables, ISS

glycerol metabolic process (biological process, GO:0006071)
- glpK: involved in, ISS

protein ubiquitination (biological process, GO:0016567)
- sopA: involved in, ISS

extracellular region (cellular component, GO:0005576)
- sopA: located in, ISS
